Compound: NAFOXIDINE
Species: Homo sapiens
Database: Probes & Drugs

Targets (6):
- ESR2 (estrogen receptor 2): biochemical pActivity 7.39
- KCNH6 (potassium voltage-gated channel subfamily H member 6): biochemical pActivity 6.63
- EBP (EBP cholestenol delta-isomerase): biochemical pActivity 9.05
- SIGMAR1 (sigma receptor chaperone 1): biochemical pActivity 7.52
- AR (androgen receptor): biochemical pActivity 4.89
- ESR1 (estrogen receptor 1): biochemical pActivity 7.39
